Organism: Mus musculus
Source: miEAA, GO Annotations indirect mature

microRNAs (1):
- mmu-miR-124-3p

microRNA set: UMP catabolic process (GO:0046050)
